Benign melanocytic nevus
Homo sapiens, Enrichr library DisGeNET

Set type: genes associated with a disease
Resource: https://www.disgenet.org

Genes (71):
- PAX9 (paired box 9)
- KRT4 (keratin 4)
- NID1 (nidogen 1)
- CPPED1 (calcineurin like phosphoesterase domain containing 1)
- ATP2A2 (ATPase sarcoplasmic/endoplasmic reticulum Ca2+ transporting 2)
- HPSE (heparanase)
- CCND1 (cyclin D1)
- NRAS (NRAS proto-oncogene, GTPase)
- ANXA5 (annexin A5)
- CRY1 (cryptochrome circadian regulator 1)
- LEF1 (lymphoid enhancer binding factor 1)
- SOX10 (SRY-box transcription factor 10)
- ERBB2 (erb-b2 receptor tyrosine kinase 2)
- BAD (BCL2 associated agonist of cell death)
- HRAS (HRas proto-oncogene, GTPase)
- PTCH1 (patched 1)
- CDKN1C (cyclin dependent kinase inhibitor 1C)
- ERVW-1 (endogenous retrovirus group W member 1, envelope)
- NQO1 (NAD(P)H quinone dehydrogenase 1)
- PAX3 (paired box 3)
- KIT (KIT proto-oncogene, receptor tyrosine kinase)
- KHDC3L (KH domain containing 3 like, subcortical maternal complex member)
- GNAQ (G protein subunit alpha q)
- CITED1 (Cbp/p300 interacting transactivator with ED-rich tail 1)
- MITF (melanocyte inducing transcription factor)
- BAP1 (BRCA1 associated deubiquitinase 1)
- RIPK3 (receptor interacting serine/threonine kinase 3)
- NLRP7 (NLR family pyrin domain containing 7)
- MCAM (melanoma cell adhesion molecule)
- GH1 (growth hormone 1)
- FGF13 (fibroblast growth factor 13)
- TRPV1 (transient receptor potential cation channel subfamily V member 1)
- MC1R (melanocortin 1 receptor)
- OCA2 (OCA2 melanosomal transmembrane protein)
- TUFM (Tu translation elongation factor, mitochondrial)
- USP39 (ubiquitin specific peptidase 39)
- TLR4 (toll like receptor 4)
- LRP2 (LDL receptor related protein 2)
- CLOCK (clock circadian regulator)
- CDK4 (cyclin dependent kinase 4)
- CIB2 (calcium and integrin binding family member 2)
- MDM2 (MDM2 proto-oncogene)
- AIMP1 (aminoacyl tRNA synthetase complex interacting multifunctional protein 1)
- REXO6P (RNA exonuclease 6, pseudogene)
- MCM3AP (minichromosome maintenance complex component 3 associated protein)
- XRCC3 (X-ray repair cross complementing 3)
- MYC (MYC proto-oncogene, bHLH transcription factor)
- CDKN2A (cyclin dependent kinase inhibitor 2A)
- TYR (tyrosinase)
- CDKN1A (cyclin dependent kinase inhibitor 1A)
- PAX4 (paired box 4)
- AD12 (Alzheimer disease 12)
- EGFR (epidermal growth factor receptor)
- BCL2 (BCL2 apoptosis regulator)
- RAG2 (recombination activating 2)
- HCCS (holocytochrome c synthase)
- FGF2 (fibroblast growth factor 2)
- BRAF (B-Raf proto-oncogene, serine/threonine kinase)
- PARP1 (poly(ADP-ribose) polymerase 1)
- EGF (epidermal growth factor)
- IRF4 (interferon regulatory factor 4)
- TP53 (tumor protein p53)
- PLA2G6 (phospholipase A2 group VI)
- FOS (Fos proto-oncogene, AP-1 transcription factor subunit)
- HOXA11 (homeobox A11)
- NOS2 (nitric oxide synthase 2)
- PPARG (peroxisome proliferator activated receptor gamma)
- LBX1 (ladybird homeobox 1)
- CDK6 (cyclin dependent kinase 6)
- BIRC7 (baculoviral IAP repeat containing 7)
- GPC3 (glypican 3)
